Relations of Homo sapiens FBXL2 in curated interaction databases, through Pathway Commons

FBXL2 interacts with APP (BioGRID) [PMID 22399757]; AURKB (BioGRID) [PMID 23370391, 23928698]; CCND2 (BioGRID) [PMID 22323446]; CCT5 (IntAct) [PMID 32814053]; CDC34 (BioGRID) [PMID 23604317, 34635651]; COL7A1 (IntAct/HPRD) [PMID 16169070]; CUL1 (IntAct/BioGRID) [PMID 22399757, 26790640, 28614300, 29103612, 34635651]; CUL2 (BioGRID) [PMID 23604317]; EGFR (BioGRID) [PMID 34635651]; FBXO3 (BioGRID) [PMID 27010866, 34635651]; FOXM1 (IntAct/BioGRID) [PMID 26790640, 31679690, 31953162]; FUNDC1 (BioGRID) [PMID 32938669]; HACD3 (IntAct) [PMID 18160438]; HSP90AA1 (BioGRID) [PMID 22939624]; HSP90AB1 (IntAct) [PMID 22939624, 25036637]; HSPD1 (IntAct/BioGRID) [PMID 30021884]; ITPR3 (BioGRID) [PMID 28614300, 32938669]; JTB (BIND) [PMID 10531037]; NLRP3 (BioGRID) [PMID 26037928]; PIK3R1 (BioGRID) [PMID 23604317]; PIK3R2 (BioGRID) [PMID 23604317]; PPP1CC (IntAct) [PMID 21382349]; PTPN13 (BioGRID) [PMID 23604317]; RABGGTB (BioGRID) [PMID 24035498]; SKP1 (BIND/IntAct/BioGRID/HPRD) [PMID 10508920, 10531037, 19159283, 22399757, 23604317, 26790640 and 5 more].
FBXL2 interacts with SLC6A3 (BioGRID) [PMID 34709416]; SMURF1 (BioGRID) [PMID 33450386]; SUGT1 (IntAct) [PMID 25036637]; UBE2D1 (BioGRID) [PMID 26037928]; UBE2D3 (BioGRID) [PMID 23604317, 34635651]; UBE2G1 (BioGRID) [PMID 26037928]; VCP (BioGRID) [PMID 28614300]; YPEL1 (IntAct/BioGRID) [PMID 28514442, 33961781]; YPEL3 (IntAct/BioGRID) [PMID 28514442, 33961781].
FBXL2 is in a complex with CUL1 (IntAct) [PMID 11961546, 14681455, 15520277, 23542741, 33234069, 34445249]; RBX1 (IntAct) [PMID 11961546, 14681455, 15520277, 23542741, 33234069, 34445249]; SKP1 (IntAct) [PMID 11961546, 14681455, 15520277, 23542741, 33234069, 34445249].